Organism: Sus scrofa
Source: Gene Ontology annotations
Aspect: biological process
Evidence codes: IEA electronic annotation

Genes annotated directly (1):
- ZMIZ1 (zinc finger MIZ-type containing 1): involved in, IEA

GO term: pyramidal neuron migration to cerebral cortex
The migration of a pyramidal neuron precursor from the ventricular zone to the correct layer of the cerebral cortex.
Identifier: GO:0021852
Parent terms: is a cerebral cortex radial glia-guided migration; is a radial glia-guided pyramidal neuron migration; part of pyramidal neuron development
